Organism: Homo sapiens
Source: Enrichr library Cancer Cell Line Encyclopedia
Set type: genes highly expressed in a cancer cell line relative to other lines
Resource: https://portals.broadinstitute.org/ccle/home

Genes (406):
EHBP1, GNMT, CPPED1, SRY, CRLF1, GDPD5, PCYT1B, PFKFB1, SULT1A2, PRODH2, VTN, SERPINA10, CIDEC, ANKS4B, PHYHIPL, PRAP1, AFP, CX3CL1, SERPINA4, TPPP2, PECR, FAM3B, TMPRSS6, KCNQ1OT1, WDR59,
ESPN, PAH, CHDH, GATA4, SARDH, TECTB, NOP9, SLC51B, ETNPPL, TTC38, LOC100507410, DCTN5, LOC100507194, ADRA2C, MLXIPL, HGFAC, FZD4, SPTLC3, FGL1, TMEM106A, MBNL3, SOAT2, CEACAM1, PRTG, RBP5,
LCAT, GCKR, ALDH1L1, C2orf72, ARG1, SERPINA1, DDO, SLC38A11, PGC, ASGR1, SSC4D, HNF4A, PUS10, C4BPB, APOM, KNG1, AMT, CPN2, ANO7, G6PC1, HNMT, TMEM86B, SERPINA5, LEAP2, CHST9,
CYP3A7, GK, PEG3-AS1, TMEM150A, APOF, LOC100505727, SERPINF2, LINC00574, ORMDL3, AGT, CPB2, ODAM, LIPC, LOC401022, VSNL1, TAFA4, ALG1, FAM20A, LOC100128640, C20orf204, ALB, FABP1, CIDEB, XYLB, SULT2A1,
TFR2, SLC6A11, GLTPD2, RAB42, MTTP, EPO, MIXL1, SLC29A4, GJB1, ADH6, ASPSCR1, NEU4, CYP4F2, SERPINA7, LGALS2, CRYAA, SLC22A9, A1CF, PROZ, AGFG2, GPHA2, ITIH1, TMEM198, ADH4, IL1RN,
MGC12916, C8B, PEG3, MST1, VPS54, CCR6, CCL20, AKR1D1, IGFBP1, GLYCTK, TF, PTCHD4, NEURL2, FXYD1, SLC6A4, ABCC6, HOXD1, IGSF1, HLF, ABCG5, CREB3L3, C4BPA, MOGAT2, ALDH4A1, EML4,
KLHL14, LGALS8-AS1, APOA1, SERPINF1, GPAM, KCNJ10, APOA2, SNORC, DNMT3L, F2, NDRG2, FBXO31, MVD, CYGB, C8A, SLC6A12, DHRS2, CYP27A1, CHST13, NAGPA, LOC728730, AMN, FMO5, AGMAT, TMED6,
HAL, AOC3, SEMA4G, DQX1, VWCE, HPX, FETUB, LGR5, APOH, FGB, AQP11, PKLR, NPC1L1, FBXL21P, CPN1, TRIM50, HECTD1, ELP1, HPR, PIGZ, USP27X, MYOM3, SLC39A14, LINC01549, NAALADL1,
ADGRG3, UGT2A3, RELN, CYP19A1, UBD, ACOX2, DRC7, RARRES2, F13B, FITM2, GREB1, NOTUM, CD7, TKFC, MMP11, ZNF503-AS2, SLC2A2, ANG, GALK1, HEPACAM, HYAL1, SLC22A7, C5, PROC, PAQR9,
EXOSC6, SLC2A9, SLC1A2, KHK, SLC38A3, CPLX2, FGG, ARSL, APOB, LOC100505880, THPO, NR1H4, ASGR2, SHBG, FGFR3, AMBP, PCYT2, CCL16, ABCB4, SERPINA6, PHAF1, CYP3A43, PART1, LOC100506860, HSD17B2,
ACADSB, PCK1, NAT8, SEMA3G, FOXA3, CA5A, HAMP, ACTA1, ATP2A1, GAS2, APOA4, C17orf100, TM4SF5, GPR35, LOC100505565, KLB, RGN, LOC201617, SERPIND1, DUSP9, VIL1, ACSS3, SNX5, ENTPD5, SEMA6B,
WFIKKN1, SFXN5, RNASE4, LOC388588, ORM1, TRIM15, SLC7A9, GPC3, SOX5, ZSWIM5, IL17RB, LINC00261, LOC100505985, AMDHD1, GMPR2, ART4, ELOVL2, HPN, F11, SCARNA2, LOC151534, EXOC3L4, SLC5A9, ABCG8, SRARP,
F5, UPK3A, SLC67A2, PRPSAP1, NPM2, RPS6KA3, NR0B2, TTR, LOC284751, CYP8B1, ACSM5, MOGAT3, FTCD, HP, MBL2, PLA2G12B, DCAF11, KANK4, SP5, FGFR4, NKD1, SERPINC1, AHSG, ZNF556, APOA5,
ENPP1, BEST4, SLC51A, ANGPTL8, SLC30A10, FAM43B, A2M, RHBG, PIPOX, OTX1, GSTA1, LRRC3, TMEM121, SLC39A5, ITPKA, F7, ETV4, SLC22A31, KRTAP3-1, COL27A1, LIME1, HGD, MYORG, SERPINA3, ORM2,
APOC3, F10, SLC13A5, IGDCC3, TMEM37, GIPC2, MAT1A, TUBB1, ENPP3, DLK1, LYZ, C2, PLPPR1, MATN3, DEPP1, LOC100652995, HNF1A, FGA, ARSB, SCN1A, RDH12, RBP4, EFCAB12, XK, TFB1M,
SLC23A1, SLC17A2, TYMSOS, INHA, INHBC, ITIH2, CNNM2, FABP2, BPIFB2, ISM2, SLC13A3, SSUH2, AGXT, ITIH3, EDA, SRC, CDHR2, LCN15, CP, HPD, APOE, GPER1, MIA2, SLC23A2, DIO1,
BHMT, SLC17A9, CFI, ONECUT1, GPD1, SLC47A1

Set: HEPG2 LIVER
